GO term: ubiquitin-like protein conjugating enzyme binding
Species: Xenopus tropicalis
Database: Gene Ontology annotations
Description: Binding to a ubiquitin-like protein conjugating enzyme such as ubiquitin conjugating enzyme.
Identifier: GO:0044390
Synonyms: E2 protein ligase binding; small protein conjugating enzyme binding
Parent terms: is a enzyme binding
Child terms with annotated genes: ubiquitin conjugating enzyme binding (21)
Aspect: molecular function
Evidence codes: IBA biological aspect of ancestor

Genes annotated directly (2):
- rnf5 (ring finger protein 5): enables, IBA
- rnf185 (ring finger protein 185): enables, IBA

Further genes annotated to more specific terms (21):
arih1, arih2, dcun1d1, dcun1d2, dcun1d3, dcun1d5, rnf14.2, rnf14.3, rnf14.4, rnf14.5, rnf144a, rnf144b, rnf180, rnf19a, rnf19b, rnf217, siah1, siah2, siah3, tollip, ube3d
